Organism: Schizosaccharomyces pombe
Source: PomBase single-locus phenotype annotations

Genes whose perturbation gives this phenotype (6):
- efr3 (protein efr3): efr3delta (deletion, microscopy) PMID:29975157
- its3 (1-phosphatidylinositol-4-phosphate 5-kinase): its3-1 (amino_acid_mutation, Not assayed or wild type, microscopy) PMID:29975157
- lsb6 (1-phosphatidylinositol 4-kinase Lsb6): lsb6delta (deletion, microscopy) PMID:29975157
- pdr16 (sec14 family protein): pdr16delta (deletion, microscopy) PMID:39110593
- pik1 (1-phosphatidylinositol 4-kinase Pik1): pik1-11 (amino_acid_mutation, Not assayed or wild type, microscopy) PMID:37815455
- spo20 (phosphatidylinositol/phosphatidylcholine transfer protein Spo20): spo20delta (deletion, microscopy) PMID:39110593

Phenotype: decreased phosphatidylinositol-4-phosphate level in plasma membrane
A cell phenotype observed in the vegetative growth phase of the life cycle in which the amount of phosphatidylinositol-4-phosphate measured in the plasma membrane is lower than normal.
Identifier: FYPO:0006628
Synonyms: decreased 1-phosphatidyl-1D-myo-inositol 4-phosphate level in plasma membrane; decreased phosphatidylinositol-4-phosphate level in cell membrane; decreased phosphatidylinositol-4-phosphate level in plasma membrane during vegetative growth; decreased plasma membrane phosphatidylinositol-4-phosphate level; decreased plasma membrane PI(5)P level; reduced phosphatidylinositol-4-phosphate level in plasma membrane
Parent terms: is a decreased phosphatidylinositol phosphate level in plasma membrane; is a decreased cellular phosphatidylinositol-4-phosphate level
